# GM3 synthase deficiency

Organism: Homo sapiens
Source: GenCC gene-disease validity submissions

Genes (1):
- ST3GAL5 (ST3 beta-galactoside alpha-2,3-sialyltransferase 5): definitive (autosomal recessive, ClinGen) PMID:15502825 PMID:22990144; strong (autosomal recessive, Labcorp Genetics (formerly Invitae)) PMID:15502825 PMID:17604219; strong (autosomal recessive, PanelApp Australia) PMID:15502825 PMID:22990144; definitive (autosomal recessive, G2P) PMID:15502825 PMID:24026681; 1 more

Identifier: MONDO:0018274
